Organism: Homo sapiens
Source: Human Phenotype Ontology gene annotations

Genes with this phenotype in their diseases (8):
- D2HGDH (D-2-hydroxyglutarate dehydrogenase): D-2-hydroxyglutaric aciduria 1 (OMIM:600721)
- ETFA (electron transfer flavoprotein subunit alpha): multiple acyl-CoA dehydrogenase deficiency (OMIM:231680, 14/14)
- ETFB (electron transfer flavoprotein subunit beta): multiple acyl-CoA dehydrogenase deficiency (OMIM:231680, 14/14)
- ETFDH (electron transfer flavoprotein dehydrogenase): multiple acyl-CoA dehydrogenase deficiency (OMIM:231680, 14/14)
- GCDH (glutaryl-CoA dehydrogenase): Glutaryl-CoA dehydrogenase deficiency (ORPHA:25, very frequent); glutaryl-CoA dehydrogenase deficiency (OMIM:231670, 54/60)
- HMGCL (3-hydroxy-3-methylglutaryl-CoA lyase): 3-hydroxy-3-methylglutaric aciduria (OMIM:246450)
- NFU1 (NFU1 iron-sulfur cluster scaffold): Multiple mitochondrial dysfunctions syndrome type 1 (ORPHA:401869, occasional)
- SUGCT (succinyl-CoA:glutarate-CoA transferase): Glutaric acidemia type 3 (ORPHA:35706, obligate); glutaric acidemia type 3 (OMIM:231690, 6/6)

Phenotype: Glutaric aciduria
The concentration of glutaric acid in the urine, normalized for urine concentration, is above the upper limit of normal.
Identifier: HP:0003150
Synonyms: Glutarate aciduria; Glutaricaciduria; Increased glutarate level in urine
Parent terms: is a Elevated urinary dicarboxylic acid level
